RAB18 (Homo sapiens): relations recorded in curated interaction databases

RAB18 interacts with ADRB2 (BioGRID) [PMID 23798571]; AGK (IntAct/BioGRID) [PMID 28514442, 33961781]; AGR2 (BioGRID) [PMID 30575818]; AKAP1 (BioGRID) [PMID 34079125]; ANTXR1 (BioGRID) [PMID 34285210]; APLNR (BioGRID) [PMID 33961781]; AQP6 (IntAct/BioGRID) [PMID 32296183]; ARL13B (BioGRID) [PMID 26186194]; BET1L (BioGRID) [PMID 35271311]; BSG (BioGRID) [PMID 34709727]; CACNG4 (BioGRID) [PMID 33961781]; CALCOCO2 (BioGRID) [PMID 33545068]; CCNF (BioGRID) [PMID 36114006]; CCR1 (BioGRID) [PMID 33961781]; CD244 (BioGRID) [PMID 33961781]; CDC34 (BioGRID) [PMID 29564676]; CDC42 (BioGRID) [PMID 31871319]; CENPJ (IntAct/BioGRID) [PMID 26638075]; CFTR (IntAct/BioGRID) [PMID 26618866, 36012204]; CHM (HPRD) [PMID 12535645]; CLEC4D (BioGRID) [PMID 34709727]; CLEC4E (BioGRID) [PMID 34709727]; CNTROB (IntAct/BioGRID) [PMID 26638075]; COPB2 (BioGRID) [PMID 35271311]; COPE (BioGRID) [PMID 35271311].
RAB18 interacts with CSNK1A1 (BioGRID) [PMID 27684187]; CSTL1 (BioGRID) [PMID 33961781]; CTSL (BioGRID) [PMID 34709727]; CUL3 (BioGRID) [PMID 28499918, 35563538]; DERL1 (BioGRID) [PMID 34079125]; DPP4 (BioGRID) [PMID 34709727]; EFTUD2 (BioGRID) [PMID 28515276]; EGFR (BioGRID) [PMID 24797263, 28065597]; ELOVL4 (IntAct/BioGRID) [PMID 32296183]; ENTPD2 (BioGRID) [PMID 33961781]; ERRFI1 (BioGRID) [PMID 20351267]; ESR1 (IntAct/BioGRID) [PMID 31527615]; ESR2 (BioGRID) [PMID 29509190]; EZH2 (BioGRID) [PMID 36517590]; FAM107A (BioGRID) [PMID 28604741]; FAM174A (BioGRID) [PMID 33961781]; FFAR1 (BioGRID) [PMID 33961781]; FIS1 (BioGRID) [PMID 33961781]; FLCN (BioGRID) [PMID 28656962]; FPR1 (BioGRID) [PMID 33961781]; G3BP1 (IntAct) [PMID 34901782]; GDI1 (IntAct/BioGRID) [PMID 28514442, 33961781, 35271311]; GDI2 (BioGRID) [PMID 35271311]; GORASP2 (BioGRID) [PMID 35271311]; GPR17 (BioGRID) [PMID 33961781].
RAB18 interacts with GPR45 (BioGRID) [PMID 33961781]; GPR55 (BioGRID) [PMID 33961781]; HEPACAM2 (BioGRID) [PMID 26186194]; HNF4A (BIND) [PMID 14988562]; HSD11B1 (BioGRID) [PMID 26186194]; ICAM2 (BioGRID) [PMID 26186194, 33961781]; IFITM1 (BioGRID) [PMID 34709727]; KCNK1 (BioGRID) [PMID 33961781]; LAMP2 (IntAct/BioGRID) [PMID 28514442, 33961781]; MAP1LC3B (BioGRID) [PMID 33545068]; MAPT (IntAct) [PMID 35063084]; MBNL1 (BioGRID) [PMID 33961781]; MFSD4A (BioGRID) [PMID 33961781]; MKI67 (IntAct/BioGRID) [PMID 26949251]; MYC (BioGRID) [PMID 36424410]; NAA40 (BioGRID) [PMID 33916271]; NBR1 (BioGRID) [PMID 33545068]; NCAPD3 (IntAct) [PMID 29028794]; NPC1 (BioGRID) [PMID 33144569]; NRP1 (BioGRID) [PMID 34709727]; P2RY6 (IntAct/BioGRID) [PMID 30833792]; PATZ1 (BioGRID) [PMID 35271311]; PDE6D (IntAct/BioGRID/HPRD) [PMID 16169070]; PEBP1 (IntAct/BioGRID) [PMID 31980649]; PHB1 (BioGRID) [PMID 27025967].
RAB18 interacts with PINK1 (BioGRID) [PMID 33961781]; PLEKHA4 (BioGRID) [PMID 31091453]; PPP2R1A (IntAct/BioGRID/HPRD) [PMID 17540176]; PPP2R1B (IntAct/BioGRID/HPRD) [PMID 17540176]; PTGER3 (BioGRID) [PMID 26186194]; RAB1A (IntAct) [PMID 22939626]; RAB2B (IntAct/BioGRID) [PMID 28514442]; RAB8A (IntAct) [PMID 26824392]; RAC3 (BioGRID) [PMID 31871319]; RAF1 (BioGRID) [PMID 36244648]; RHOA (BioGRID) [PMID 31871319]; RHOB (BioGRID) [PMID 31871319]; RHOG (BioGRID) [PMID 31871319]; RHOJ (BioGRID) [PMID 31871319]; RNF4 (BioGRID) [PMID 29180619]; RTN4 (BioGRID) [PMID 35271311]; SEC22A (BioGRID) [PMID 37774976]; SEC61B (BioGRID) [PMID 35271311]; SHARPIN (BioGRID) [PMID 28775156]; SLAMF1 (BioGRID) [PMID 26186194, 33961781]; SLC15A1 (BioGRID) [PMID 33961781]; SLC15A3 (IntAct/BioGRID) [PMID 30833792]; SLC2A1 (BioGRID) [PMID 33961781]; SPRTN (BioGRID) [PMID 33567341]; SQSTM1 (BioGRID) [PMID 33545068].
RAB18 interacts with SRFBP1 (BioGRID) [PMID 35271311]; SRPRB (BioGRID) [PMID 26186194]; SSUH2 (BioGRID) [PMID 33961781]; TACR3 (BioGRID) [PMID 33961781]; TAF1 (BIND) [PMID 12808131]; TAX1BP1 (IntAct/BioGRID) [PMID 25416956]; TBC1D32 (BioGRID) [PMID 32060556]; TGOLN2 (BioGRID) [PMID 26186194]; TIPARP (BioGRID) [PMID 35439318]; TMCO4 (BioGRID) [PMID 37774976]; TMED2 (BioGRID) [PMID 35271311]; TMPRSS2 (BioGRID) [PMID 34709727]; TNF (BioGRID) [PMID 26186194]; TOLLIP (BioGRID) [PMID 33545068]; TOM1L1 (IntAct/HPRD) [PMID 16169070]; TRIM67 (BioGRID) [PMID 36215168]; UNC93B1 (IntAct/BioGRID) [PMID 30833792]; VIPR1 (BioGRID) [PMID 33961781]; VMP1 (IntAct/BioGRID) [PMID 30833792]; VSIG4 (BioGRID) [PMID 26186194]; YIPF5 (BioGRID) [PMID 35271311]; ZDHHC5 (IntAct) [PMID 31402609]; ZRANB1 (BioGRID) [PMID 35944360].